Organism: Homo sapiens
Source: DisGeNET, all sources
Class: Pathologic Function

Score 0.3 or more (8):
MMP9, PLAU, S100B, MYLK, NOS2, TNF, NTN1, MYL9

Score 0.1 to 0.3 (17):
AQP4 VEGFA AQP1 AVPR1A C5 CP DMD F2 F2R GFAP CXCL2 HMOX1 ICAM1 IL18 SERPINE2 PLAT ABCC8

Score below 0.1, mostly text-mined (5):
CACNA1A, CRP, EDN1, NPPB, SLC7A11

Disease: Brain Edema
UMLS: C1527311
